Gene set: Fetal Development-L2-Placenta-Megakaryocytes
Species: Homo sapiens
Database: Enrichr library Azimuth 2023
Set type: marker genes of a cell type
Resource: https://azimuth.hubmapconsortium.org/

Genes (9):
- AC109829.1
- ARHGEF19 (Rho guanine nucleotide exchange factor 19)
- CTD-2227I18.1
- MPIG6B (megakaryocyte and platelet inhibitory receptor G6b)
- OXSM (3-oxoacyl-ACP synthase, mitochondrial)
- PDYN (prodynorphin)
- SETP11 (SET pseudogene 11)
- SPOCD1 (SPOC domain containing 1)
- WDR64 (WD repeat domain 64)
